Organism: Rattus norvegicus
Source: Rat Genome Database disease ontology annotations
Evidence codes: ISO sequence orthology; ISS sequence or structural similarity

Genes annotated directly (5):
- Bcorl1 (BCL6 co-repressor-like 1): ISO from ClinVar PMID:27993330
- Dicer1 (dicer 1 ribonuclease III): ISO from CTD; ISO from ClinVar PMID:15242644; ISO PMID:19556464; 1 more
- Fgf9 (fibroblast growth factor 9): ISS from MouseDO
- Tp53 (tumor protein p53): ISO from ClinVar PMID:10732753
- Yy1 (YY1 transcription factor): ISS from MouseDO

Disease: pleuropulmonary blastoma
A pulmonary blastoma that derives from the lung or pleural cavity.
Identifier: DOID:4769
Synonyms: DICER1-RELATED PLEUROPULMONARY BLASTOMA CANCER PREDISPOSITION SYNDROME; PPB; PPB familial tumor and dysplasia syndrome; PPBFTDS
Parent terms: is a pulmonary blastoma
